Transcription factor: Sox10 (SRY (sex determining region Y)-box 10)
Species: Mus musculus
Database: DoRothEA
Confidence scale: A (highest, curated) to E (lowest, predicted from motifs or co-expression)

Confidence A, negative mode of regulation (2):
- Dct (dopachrome tautomerase)
- Gjb1 (gap junction protein, beta 1)

Confidence A, positive mode of regulation (14):
- Mitf (melanogenesis associated transcription factor)
- Sox6 (SRY (sex determining region Y)-box 6)
- Ednrb (endothelin receptor type B)
- Ret (ret proto-oncogene)
- Mpz (myelin protein zero)
- Egr2 (early growth response 2)
- Plp1 (proteolipid protein (myelin) 1)
- Pdgfra (platelet derived growth factor receptor, alpha polypeptide)
- Ascl1 (achaete-scute family bHLH transcription factor 1)
- Mbp (myelin basic protein)
- Mag (myelin-associated glycoprotein)
- Tyr (tyrosinase)
- Gjc2 (gap junction protein, gamma 2)
- Col11a2 (collagen, type XI, alpha 2)
